Set: down LS 10min LPS vs ctrl RAW264.7 macrophage (Mouse) [20222745]
Species: Mus musculus
Database: Enrichr library SILAC Phosphoproteomics
Study: PMID:20222745
Set type: proteins whose phosphorylation changes after a perturbation
Resource: http://amp.pharm.mssm.edu/lib/keacommandline.jsp

Genes (101):
- Rrp1 (ribosomal RNA processing 1)
- Dnmt1 (DNA methyltransferase 1)
- Tpr (translocated promoter region, nuclear basket protein)
- Ccnk (cyclin K)
- Cul3 (cullin 3)
- Tmem87b (transmembrane protein 87B)
- H1f4 (H1.4 linker histone, cluster member)
- Lmnb1 (lamin B1)
- Smarcc2 (SWI/SNF related BAF chromatin remodeling complex subunit C2)
- Npm1 (nucleophosmin 1)
- Hnrnpu (heterogeneous nuclear ribonucleoprotein U)
- Trp53bp1 (transformation related protein 53 binding protein 1)
- Chd4 (chromodomain helicase DNA binding protein 4)
- Ppil4 (peptidylprolyl isomerase (cyclophilin)-like 4)
- Ddx54 (DEAD box helicase 54)
- G3bp1 (G3BP stress granule assembly factor 1)
- Eif4g1 (eukaryotic translation initiation factor 4, gamma 1)
- Bclaf1 (BCL2-associated transcription factor 1)
- Ddx21 (DExD box helicase 21)
- Mcm2 (minichromosome maintenance complex component 2)
- Hp1bp3 (heterochromatin protein 1, binding protein 3)
- Ahnak2 (AHNAK nucleoprotein 2)
- Map4 (microtubule-associated protein 4)
- Hdgf (heparin binding growth factor)
- Safb2 (scaffold attachment factor B2)
- U2af2 (U2 small nuclear ribonucleoprotein auxiliary factor (U2AF) 2)
- Zranb2 (zinc finger, RAN-binding domain containing 2)
- Naf1 (nuclear assembly factor 1 ribonucleoprotein)
- Nvl (nuclear VCP-like)
- Birc6 (baculoviral IAP repeat-containing 6)
- Med24 (mediator complex subunit 24)
- Chlsn (cholesin)
- Htatsf1 (HIV TAT specific factor 1)
- Uba2 (ubiquitin-like modifier activating enzyme 2)
- Arid1a (AT-rich interaction domain 1A)
- Ppan (peter pan homolog)
- Huwe1 (HECT, UBA and WWE domain containing 1)
- Eif3g (eukaryotic translation initiation factor 3, subunit G)
- Ythdc1 (YTH domain containing 1)
- Tcof1 (treacle ribosome biogenesis factor 1)
- Rabep1 (rabaptin, RAB GTPase binding effector protein 1)
- Sgpp1 (sphingosine-1-phosphate phosphatase 1)
- Eif5b (eukaryotic translation initiation factor 5B)
- Strn3 (striatin, calmodulin binding protein 3)
- Abl2 (ABL proto-oncogene 2, non-receptor tyrosine kinase)
- Gnl3 (guanine nucleotide binding protein nucleolar 3)
- Srrm1 (serine/arginine repetitive matrix 1)
- Aagab (alpha- and gamma-adaptin binding protein)
- Plekho2 (pleckstrin homology domain containing O2)
- Prrc2a (proline-rich coiled-coil 2A)
- Pcm1 (pericentriolar material 1)
- Rplp2 (ribosomal protein lateral stalk subunit P2)
- Eif3j1 (eukaryotic translation initiation factor 3, subunit J1)
- Trim28 (tripartite motif-containing 28)
- Prrc2c (proline-rich coiled-coil 2C)
- Igf2r (insulin-like growth factor 2 receptor)
- Nipbl (NIPBL cohesin loading factor)
- Zw10 (zw10 kinetochore protein)
- Srsf1 (serine and arginine-rich splicing factor 1)
- Ptma (prothymosin alpha)
- Ybx3 (Y box protein 3)
- Gatad2b (GATA zinc finger domain containing 2B)
- Rtn4 (reticulon 4)
- Dkc1 (dyskeratosis congenita 1, dyskerin)
- Set (SET nuclear proto-oncogene)
- Dnajc5 (DnaJ heat shock protein family (Hsp40) member C5)
- Rps6 (ribosomal protein S6)
- Chd3 (chromodomain helicase DNA binding protein 3)
- Nrbp1 (nuclear receptor binding protein 1)
- Kbtbd11 (kelch repeat and BTB (POZ) domain containing 11)
- Nucleolin (nucleolin multifunctional protein)
- Tmx1 (thioredoxin-related transmembrane protein 1)
- Nmt1 (N-myristoyltransferase 1)
- Reps1 (RalBP1 associated Eps domain containing protein)
- Srsf2 (serine and arginine-rich splicing factor 2)
- Hnrnpc (heterogeneous nuclear ribonucleoprotein C)
- Snap23 (synaptosomal-associated protein 23)
- Hnrnpa1 (heterogeneous nuclear ribonucleoprotein A1)
- Sumo1 (small ubiquitin-like modifier 1)
- H1f5 (H1.5 linker histone, cluster member)
- Thrap3 (thyroid hormone receptor associated protein 3)
- Lcp1 (lymphocyte cytosolic protein 1)
- Sltm (SAFB-like, transcription modulator)
- Wdr26 (WD repeat domain 26)
- Cttnbp2nl (CTTNBP2 N-terminal like)
- Rpl12 (ribosomal protein L12)
- Knop1 (lysine rich nucleolar protein 1)
- Sec31a (SEC31 homolog A, COPII coat complex component)
- Ccnl1 (cyclin L1)
- Azi2 (5-azacytidine induced gene 2)
- Stmn1 (stathmin 1)
- Hnrnpd (heterogeneous nuclear ribonucleoprotein D)
- Cdk11b (cyclin dependent kinase 11B)
- Bysl (bystin-like)
- Nol7 (nucleolar protein 7)
- Slk (STE20-like kinase)
- Mdc1 (mediator of DNA damage checkpoint 1)
- Rbm10 (RNA binding motif protein 10)
- Marcksl1 (MARCKS-like 1)
- Agps (alkylglycerone phosphate synthase)
- Cap1 (cyclase associated actin cytoskeleton regulatory protein 1)
